Phenotype: small lens
Species: Rattus norvegicus
Database: Rat Genome Database, Mammalian Phenotype annotations
Description: reduced size of the transparent structure of the eye responsible for focusing light rays
Identifier: MP:0001306
Synonyms: decreased lens size; microphakia; reduced lens size
Parent terms: is a abnormal lens morphology

Genes whose perturbation gives this phenotype (2):
- Cryba1 (crystallin, beta A1): PMID:15721615
- Gja8 (gap junction protein, alpha 8): PMID:18470322
